THAP3 (THAP domain containing 3)
Homo sapiens, ChEA3 tissue library, fibroblast

Content: genes co-expressed with the factor in samples of this tissue

Co-expressed genes (300):
DYNLL1P7, CELP, RP11-367G18.2, SPATS2, RPL21P66, RP11-648O15.1, RGS22, CTD-3214H19.12, TCEAL3, BTBD10P1, RP11-23E10.4, IPO7P2, CTD-2550O8.5, RP11-203F10.6, ARHGEF15, FAM153CP, PPEF1, PTGR2, RPS15AP11, RPL21P67, GRIK4, RCL1, HVCN1, CTC-539A10.7, IZUMO1,
C12orf43, FADS6, CFAP184, AC073065.3, USP48, RPL21P126, GNAI3, IRAK1BP1, SREK1IP1, NUFIP1P1, IZUMO2, ZNF219, HACE1, LRWD1, AGBL1, RPL21P42, RWDD4P1, KCNJ16, ZDHHC24, LYRM2, PAFAH1B3, ANKRD11, EIF2AK2, ATF4P3, ZNF350,
CTC-425K20.1, FMC1, SLC4A8, CTD-2090I13.3, OLAH, TIMM23B, SCIMP, RFX4, NPY6RP, SYK, SAMD10, USP9YP3, MRPL47, MMP24OS, C5AR2, NACC2, GPR160, CIITA, EIF1AX, RPL15P3, DAND5, GLB1L3, ACBD7, ZNF616, RP11-492M23.2,
NDUFAF8, TUBB2BP1, CLIC4P1, MYL12A, GNLY, TARM1, CCDC144CP, RP11-390M11.1, ATP5MF, PDLIM4, TMCC1, CCDC180, FUBP3, AC013399.3, COG7, AC004953.1, DPH1, ZNF490, CFHR1, ZNF684, NMUR1, FTH1P4, PBX1, ST8SIA4, P2RX3,
PI4KAP1, SCNM1, GPR82, FHIT, DNASE1L3, IPO5P1, RP11-737O24.3, RP11-506B6.7, RPL21P119, RNF157, ACTR3, SELENBP1, GTF2IP7, LRRD1, CCDC198, FUT9, TUFM, ZSCAN18, SHCBP1L, TRMT10B, RPL32P3, C8orf76, PAEP, RPL21P131, KCNE3,
AC005281.1, HAP1, RNF222, MTND4P30, ETFB, SPA17, ZNF567, PGA3, MRPS31P5, MYCBPAP, STING1, SDK2, HOXB5, C19orf44, SCARF1, PPP1R35, KCTD1, AC008565.1, TSEN54, CCDC152, UFC1, PLEKHD1, ZNF814, MFSD2B, CFAP68,
GAS7, DNASE2, HOGA1, SLC25A30, TMEM184A, PPP3CB, MTND2P12, NDUFB2, DNAJC16, GEMIN6, TMEM191C, UBXN11, ELOVL7, LDHBP1, FAH, LA16C-431H6.6, RHCE, ZDHHC14, CHRNE, KLK2, RP11-339B9.1, DZIP3, TMEM17, SDHC, SUN3,
ASPSCR1, RAB3IP, RP11-680E19.1, CYP27C1, CASQ1, TFB1M, RIPOR2, FBXO24, VHL, HOOK2, TASOR, NOP14, CRIPTO3, ZNF461, RBM20, PIGH, CASP10, RNF141, CAPN5, GRM7, RP11-294O2.1, RP11-226E21.4, RASSF5, IFT20, DENND6B,
RPAIN, ISG20L2, CYP2B6, EMC3-AS1, MTCO1P27, ASZ1, LIMS2, ZNF526, MRPS22, CAMK2N1, CMB9-22P13.1, TRIM56, NDUFAF3, PXMP4, RP11-804M7.1, ZNF200, SLC35G5, AC004920.2, HMGB1P19, RP11-34P1.1, AP4M1, HYAL1, NPHS1, CSF3R, PABPC1P11,
PATE3, SPN, MICOS10, ABCD1, UBL5, MTCO3P21, FTH1P23, RCSD1, EGFL8, RP13-130D24.1, CCDC90B, PRKAA2, ZNF394, MYL10, AC009302.2, CYP4A22, CYP8B1, TCAM1P, CNOT4, IK, BCAS4, IMMP1L, ZNF620, BUD23, EXPH5,
CCDC167, UEVLD, CNBD2, ZEB1, NCKAP5, TLCD1, CASP6, SLC35B1, ADGRG1, PLA2G2D, STX7, ACYP2, TTC22, FRA10AC1, RP11-640N20.1, KLHL26, LIAS, GUSBP5, PSMC2, CXCR2, WDR89, THOC5, CTC-559E9.6, CTC-454I21.3, SIRT2,
TEX11, LBHD1, DHRS4, PSMC1, COPS7B, AC013474.4, ZNF135, NAIF1, LILRB5, MT-ND2, RNF39, C19orf47, ZNF8, STOML1, WDR83OS, OTUD6A, UNGP1, MRPL34, SERPINB10, LSM7, TAS2R13, NSMCE4A, PLA2G2C, RPL12P20, SPATC1L
